Organism: Homo sapiens
Source: Harmonizome dataset NURSA Protein Complexes
Set type: protein complex
Association: protein-protein complex associations by identification of protein in complex recovered using IP-MS
Measurement: protein complex by immuno-precipitation followed by mass spectrometry

Genes (117):
PTBP1, CNOT9, TBL1XR1, U2AF2, LDLRAP1, DDX5, EBNA1BP2, DDIT4, EEF1A2, RFC3, U2AF1, RPS3, AMBRA1, ACTB, RFXAP, CST4, DDX3Y, CNOT7, KIF2C, ALYREF, EXOSC7, DDX50, PDHB, PLIN3, DCD,
RUVBL2, DLAT, EIF4A3, CCT2, FIP1L1, ZNF728, SNRPA1, EIF4A2, PDHX, SMARCB1, HSPA5, POLDIP3, HNRNPD, NPM1, DDX3X, ACTC1, DDX17, TUBB, YBX1, HNRNPF, RFC2, ILF2, PNO1, TUBA3E, PRPF19,
SFPQ, SEPTIN2, TRIP13, HDAC1, PIK3CA, DIMT1, PSME3, ATXN10, EEF1A1, PSPC1, RORC, ATP6V1D, VIM, RPS2, TUBA1B, SMR3B, RAB12, EIF4A1, CHTOP, NONO, TAF6, RPS4X, HSP90AA1, ARCN1, ZSWIM5,
SMARCE1, TUBB4B, RBMXL1, HSP90AB1, PDHA1, RCN1, RUVBL1, SERPINA12, HSPA8, RPA2, MAP2K7, RFC4, GTF3C4, CNN2, CNOT11, PCBP2, RFC5, TAF15, WDR82, SSRP1, HSPA1L, INO80E, RPLP0, RPL7A, RACGAP1,
PCBP1, HSPA1B, DDX21, RPS3A, RPS4Y1, SRSF7, RRM2, DDX19A, WDR5, HNRNPK, MAP2K2, ANXA2, TRA2A, MTA2, TUBA1C, TOP2A, NDRG1

Gene list: BL2547 (CTCF)
